spastic tetraplegia, thin corpus callosum, and progressive microcephaly
Homo sapiens, Alliance of Genome Resources disease annotations

An autosomal recessive intellectual developmental disorder characterized by neonatal or infantile onset of spastic tetraplegia, thin corpus callosum, progressive microcephaly, and severely impaired global development that has material basis in homozygous or compound heterozygous mutation in the SLC1A4 gene on chromosome 2p14.

Identifier: DOID:0070537
Synonyms: SLC1A4-related condition; SPASTIC TETRAPLEGIA-THIN CORPUS CALLOSUM-PROGRESSIVE POSTNATAL MICROCEPHALY SYNDROME; SPATCCM
Parent terms: is a autosomal recessive intellectual developmental disorder; is a microcephaly; is a hereditary spastic paraplegia; is a Agenesis of Corpus Callosum
Evidence codes: IAGP association of genotype and phenotype; IEA electronic annotation

Associated genes (1):
- SLC1A4 (solute carrier family 1 member 4): implicated via orthology, IEA based on Slc1a4 (Mmu) | implicated, IAGP
